GOCC_FEMALE_GERM_CELL_NUCLEUS
Mus musculus, MSigDB 2026.2.Mm, GO cellular component

female germ cell nucleus

Exact source: GO:0001674

Members (10):
- Aurka (aurora kinase A)
- Coil (coilin)
- Gtf2b (general transcription factor IIB)
- H1f8 (H1.8 linker histone)
- Lhx8 (LIM homeobox protein 8)
- Marcks (myristoylated alanine rich protein kinase C substrate)
- Ncapd3 (non-SMC condensin II complex, subunit D3)
- Oosp2 (oocyte secreted protein 2)
- Stpg4 (sperm tail PG rich repeat containing 4)
- Wapl (WAPL cohesin release factor)
